MP_INCREASED_COPPER_LEVEL
Mus musculus, MSigDB 2026.2.Mm, Mammalian Phenotype Ontology

increase in the concentration in the body of the metallic element atom that has formula Cu, and normally occurs as a cofactor for a number of proteins including amine oxidases and chaperone proteins

Exact source: MP:0014539

Members (6):
Atp7a, Atp7b, Sco2, Slc31a2, Slc48a1, Steap3
